BACH1
Homo sapiens, Enrichr library BioPlex 2017

Set type: proteins that physically interact with the named protein or belong to its complex
Resource: http://bioplex.hms.harvard.edu/

Genes (21):
RELCH, MLX, ATP23, MAFF, ZBTB35, BATF3, MAFG, FBXO22, RFPL2, SACK1D, HMMR, ATF7, CREB5, CREBZF, FGFRL1, KIF2B, ASAP3, FBXL17, POTEKP, SLX1A, MAFK
